# Suprachiasmatic_nucleus

Organism: Homo sapiens
Source: Enrichr library Jensen TISSUES
Set type: genes or proteins expressed in a tissue or cell type
Resource: http://tissues.jensenlab.org/

Genes (17):
AANAT, ACRBP, BHLHE41, CSNK1D, CSNK1E, GFI1, IGLL5, MAGEC2, MT1M, NFIL3, NR1D1, NR1D2, PER3, PRSS50, SAGE1, SPA17, VPS45
